P6.p hermaphrodite(WBbt:0008125)
Caenorhabditis elegans, WormEnrichr library Anatomic Associations WormBase 2018

Set type: genes associated with an anatomical structure

Genes (69):
lin-4, let-765, lin-53, egl-17, apx-1, lin-25, ect-2, unc-62, sur-2, dre-1, lag-2, sur-5, ddb-1, ref-2, syg-2, cdf-1, egl-18, sel-1, sop-3, plx-1, eor-2, lin-39, wdr-5.1, let-7, daf-12,
smo-1, puf-8, evl-20, osm-11, nhr-25, lip-1, vav-1, set-16, cki-2, dsl-1, eor-1, dpy-22, dab-1, trr-1, atg-4.1, vrk-1, set-1, dep-1, sel-2, eps-8, lin-36, alx-1, lin-11, mir-84, cki-1,
lin-35, ceh-20, sem-4, apr-1, gon-14, let-418, lin-31, smp-1, alg-1, let-23, let-502, pak-1, sel-8, lin-12, set-2, bar-1, let-60, pry-1, sem-5
